# Highly expressed in Dental pulp stem cell

Organism: Rattus norvegicus
Source: miEAA, Cellular miRNAome Highly expressed mature

microRNAs (8):
rno-let-7c-5p rno-miR-100-5p rno-miR-143-3p rno-miR-148a-3p rno-miR-21-5p rno-miR-221-3p rno-miR-27a-3p rno-miR-30a-5p
